# CCCUGAC

Organism: Homo sapiens
Source: miEAA, miRBase Seed family mature

microRNAs (1):
- hsa-miR-4732-3p
